Relations of Homo sapiens ZAN in curated interaction databases, through Pathway Commons

ZAN interacts with HNF4A (BIND) [PMID 14988562]; TNF (BioGRID) [PMID 27545878].